OAW42
Homo sapiens, Harmonizome dataset Klijn et al., Nat. Biotechnol., 2015 Cell Line Gene Expression Profiles

disease: cystoadenocarcinoma (Cell Line Ontology, CLO_0008229)

Set type: cell line
Association: gene-cell line associations by differential expression of gene across cell lines
Measurement: gene expression by RNA-seq

High expression (752):
OSBPL11, RIPK2, MIR621, STX18, SNX2, SLC25A15, GALNT11, SSH2, SLC45A4, AQP1, HGD, PRMT9, ATP6V0E1, TPTE2P5, UTP14C, ALG11, IFT56, DNAH5, LAMC1, KPNA2, CTNS, PDXK, FGF18, PKNOX1, TMEM144,
LOC100507002, PLEKHH2, SLC35F5, AFF4, HIF1A, HIF1A-AS2, TCTN3, RAPH1, ARMC7, HOMER1, NBN, ANKRD33B, TSEN2, RAF1, CTSC, SRGAP1, ZBTB10, WWC1, CP, FLJ45513, KLHDC9, OSGIN2, FLYWCH2, PCBD1, SKIL,
RPL32, CFAP221, MSS51, ANXA4, LAMB1, MIDEAS, RIMKLB, UXS1, NHS, AP2A2, TBCE, ARFGEF1, GTF2E1, SLC3A1, HS6ST1, MGST3, RBPMS, RNF144B, EPB41L5, GNS, HPS3, DYNC2LI1, NDFIP1, MECOM, NT5C2,
MTMR10, CFAP206, BPNT2, MSX1, LAPTM4B, MYLIP, CASKIN2, GIN1, RBKS, ERI1, MRPL33, NUP210, MIR4639, ZNF888, ENTPD5, GNAI1, ESPL1, PARD6B, SLC35F6, NPHP3-ACAD11, KCNQ4, MFHAS1, NID2, ZNF320, MT-TP,
RDH10, SLC49A4, MYLK4, RAPGEF3, DISP1, ACVR1B, SDSL, ACAD11, UBE2V1, IDE, CWC25, TWF1, CAPZA2, SNX24, HSPA12A, AKAP7, GPX4, CELSR1, CSTF3, BLOC1S5, CUL2, TERF1, PEDS1-UBE2V1, FUNDC1, COA3,
TBK1, HAUS8, NEDD9, ALG6, STXBP4, ZDHHC14, SLC7A2, ANK1, DRAM1, ZNF250, MFAP3, PPP2R5A, MPHOSPH8, EDEM2, EFCAB11, TNFRSF18, MAP3K12, PAQR7, CEP44, NDUFA3, RANBP17, APOM, PIERCE1, IGFBP7, NUAK2,
KIF23, SLC4A7, CLSTN1, GALK1, CERS5, CBY1, SKP1, NPHP1, SNX27, SLC7A7, NME7, SYNE2, SNORA2C, SPAG9, C18orf54, MKRN2, ADCY6, ECT2, HSPA4, TBCK, SPON1, LAMA5, TAF4, FBXO8, HNRNPAB,
TMEM256, NAGA, MEIOC, LMAN2, POGLUT2, WWC2, HEXIM1, NDUFA2, POP1, ZNF618, ZNF160, SPRY1, PSAT1, NRM, CDR2L, PLEKHG4B, YTHDC2, CAMK1, MIR3198-2, NIT2, CNKSR3, RRAS2, MCU, TMED10P1, HSPA9,
WDFY3, SNORD1A, SLC25A29, KLB, NR3C2, ITM2B, SCARA3, POLR2H, EIF4E3, PRKAG1, LOC100507291, MIR4701, TBCD, TLCD4, TEX19, OSBPL10, SLC23A1, TCTN1, ZNF337, CERS1, CFAP43, RPL26L1, MIR4709, PRR13, NUP43,
ZNF546, RDM1, FAS, RNASET2, MDC1, LIAT1, ESR2, LMLN, ZNF37A, IBTK, PSMC4, SLC48A1, ORMDL2, EEF1E1-BLOC1S5, ELOVL7, VCAN, SLC60A2, SLC35B3, ATP5PD, ESCO2, PAPOLA, RAB21, CASC2, HSD17B14, C1QTNF12,
TLN2, TMEM59L, CACHD1, JAG1, PPM1B, RPL7, AURKA, ALG12, MT-ND5, NPC2, FOXC1, TNFRSF10C, MEA1, VWA7, RAB29, ABRAXAS2, RTEL1, MTX1, ULK4, USP9X, GCNT2, MICU1, KLHL13, PRKCI, MED7,
SPEF1, THUMPD3, CWF19L1, MT-ND4L, LRP6, MINDY4, DZIP3, WDR91, ADCY9, SEC14L1, RAI14, NENF, TMEM139, YTHDF1, SLC16A4, DIP2B, PCLAF, CRTAP, SMCO4, FERMT2, DRC1, RPS21, ENTPD1-AS1, TMEM205, PFDN5,
ITGB8, MT-CO2, FXR1, SLC38A6, RASL11B, TNNC1, PPP1R3B, XPNPEP3, ATP9A, IQSEC1, NUDT12, LOC145837, LOC100507033, SNORA20, PNP, GEMIN8, ENTPD1, NHSL1, NRAV, DNAI4, PATJ, DDX52, PARD3, TMEM68, CHUK,
EVA1B, SPAG1, ATP1B1, MACROD2, RNF19A, CCDC47, RBAKDN, SLC25A30, CNIH4, PAX8, CYRIB, RPL41, CREBRF, LINC00674, SOCS3, TRMT1L, BTBD3, POR, LOC100133039, DNAL1, NRL, TLE6, MRPS7, MRPL43, NUP107,
SKA2, SMIM13, HIP1, GLMP, PSMA3, FRMD4B, MASTL, RASGRP1, MAP3K14, CSGALNACT1, LOC100129550, ZC3HAV1, INMT-MINDY4, MRPL58, SLC61A1, SMARCE1, IFT43, SLC22A5, VPS25, TXNDC15, PSMB3, RAB13, IQUB, UNC50, HIGD2A,
DECR1, TBL1X, GDF1, CCDC191, HOOK1, LGALSL, RAB2A, AHSA1, CSPG5, TLCD4-RWDD3, RAB40B, SAR1B, UQCRQ, BBOF1, NPIPB4, DGCR11, ATP5MK, LYRM2, RPL14, NPHP3, PRODH, AKR1B1, RGS14, PTRH2, GNA13,
TCN2, DNAJB13, METTL9, TPD52L1, ZNF252P, PIGX, EPB41L4A, PGRMC2, IVNS1ABP, MGAT4A, LAMTOR5, PYGL, SPDL1, GYG2, DMTN, PPP2R3A, ISCA2, SLC25A16, SGK2, MPC2, POLQ, ZNF823, GLIS3, TMEM242, ATP5MC1,
PCBP2, RAB36, PYM1, TIMM23, CLDN1, EIF4ENIF1, ZNHIT3, SIMC1, MT-TE, IFT22, C12orf75, FAM229B, LSM2, GPX3, YBEY, VPS37A, MSTO2P, SLIRP, TIMELESS, NDUFA13, ANKRD40, CHRD, PDCL3, BCKDK, WDR82,
MRPL24, MCCD1, EARS2, DHX40, TOMM70, ADNP, CLTC, NLE1, DYRK2, C5orf15, ACSM3, CRLF1, LOC401052, SPATA17, NUP50, SNORD54, TTLL9, COX6C, NDUFAF8, RBM27, BLOC1S1, ZCRB1, SEC61A2, USP46, FAM161B,
GRINA, DENND5B, COX11, CDKAL1, CLN3, PHC3, DOP1A, LOC646021, DPCD, NFKB2, RPS20, KDM3B, VPS52, ORC3, SNORA4, HINT1, XPOT, ZFAND4, PRKAB1, ADAP2, TMT1B, CNPY2, DOCK1, CTSZ, SLC25A44,
TMEM97, NR2C2AP, PFDN4, HCG25, SNAPC1, SUFU, ACADSB, FGFR4, MORN2, VPS41, HELLS, GINM1, PTPRJ, B9D2, NUAK1, HKDC1, CCDC167, ABHD11, CDK16, SLC16A5, BLOC1S2, TRPV1, ZNF217, LMAN2L, SFXN1,
EFNA5, S100A1, SPTLC2, HDDC2, C5orf24, ATP6V1H, ATP7B, TCOF1, MCM8, CARMIL1, ARMC1, IARS2, SPHAR, RPLP0, CEP97, ARL13B, ETF1, PRG4, SNX4, COL18A1, MT-TH, PSTPIP2, TCEAL9, ENO4, ACSL1,
CDC27, LIG3, EFHC1, ABCF3, PTGR2, BAIAP2L2, PEDS1, LRRC8E, NFS1, TRAPPC2L, SEMA6B, ANKRD6, ZBTB9, KRTCAP2, RABGGTB, SNORA7A, ENTPD7, DNAJC14, OGFRL1, CCDC148, RPL38, ATP13A3, VLDLR, TAMALIN, RACGAP1,
SARNP, RNF157-AS1, PPIP5K2, CENPBD2P, NCOA7, HARS2, TCTN2, DRC8, EEF2K, GGT1, TUBB4A, FLVCR1, IFI30, SLC51A, LOC100510710, LOC100506257, PRICKLE1, MIR616, DDRGK1, LINC00630, RBBP9, PNPO, GBA1LP, ZBTB44, RXYLT1,
PPHLN1, AFF1, FOXO1, SGPP1, LOC100506302, C19orf53, CSPP1, ENTREP3, NEU1, BLOC1S1-RDH5, REEP5, SPTBN1, CTPS2, PEG10, HLA-DMB, NEK11, MFGE8, BCL9, GPRC5B, MITF, TMED7, ERLIN2, UQCC2, CANX, CSTF1,
PRPF6, BICDL3P, MTERF3, MAPK15, FAM8A1, DCAF6, CCT3, VIRMA, SLC49A3, OST4, POLR2K, CCDC40, MTMR7, SLF2, ZNF410, CAND2, E2F5, RBIS, SAP30BP, PET117, ARID3A, MSTO1, BIVM, DUSP1, MT-TK,
ATP6AP2, EMC3, SMO, DDAH2, ACBD5, CYSTM1, MIGA1, MIR1291, THOC3, KIAA1191, FAF2, LITAF, BAK1, GCC2, PTAFR, RECQL5, EEF1A1, EEF1E1, SNRPD2, TCAIM, SLC11A2, STRADB, ATP5F1E, ARMC2, ZBTB25,
SCAF11, PHACTR4, SP1, ZNF443, RPS6KL1, CHCHD10, PHACTR2, IQCK, ZNF761, UBA1, SNHG16, ARMH4, EIF1AX, CETN2, PREPL, RRM2B, RPS14, EMC3-AS1, MYG1, MAPK9, SMAD5, TSPAN12, CD24, GRAMD1C, GSR,
MDM2, MYLK, SNORD99, ZBTB11, AFTPH, SLCO4A1, LOC100268168, THADA, RSPO1, OMA1, DUSP3, RRP7BP, ACOT13, ZNF585B, CFAP36, STPG3, FBLN1, SNORD52, SNORA21, PPP2CA, PDZK1, GBF1, IFT54, GLS, ZBTB20,
MOB1B, TGFBR2, UTRN, NF2, CFD, TUBA1C, SLC39A4, SLC27A3, KPNB1, ATP6V1C1, GSTM3, B3GALNT2, GMCL1, DAZAP2, PLCXD1, MYLK-AS1, CC2D2B, MT-ND6, ABCC5, R3HDM2, MAP3K14-AS1, ZHX3, COQ6, CDRT4, ATP6AP1L,
PIK3CB, EIF2S3

Low expression (792):
SRP14-DT, ENO1-AS1, ULK3, TIPARP-AS1, STARD5, TIPARP, ZNF232, MEF2B, DPP7, LOC100506985, IFFO1, LRRC41, FOSB, STARD7-AS1, LY6G5C, FHOD1, EML2-AS1, SLC9A5, ST20-AS1, ZNF827, SPATA1, LINC00987, NRSN2-AS1, TRPM7, LYSMD2,
SMA4, NDUFV3, PDCD4-AS1, UQCRH, TBC1D4, UBAC2-AS1, EDC3, MXI1, FES, ZNF710, TAS2R68P, UQCRHL, MIR4315-2, ATF3, SMC5-DT, HLA-G, NFIA, KCTD10, SPCS3, IST1, FANCF, ARMCX3-AS1, LOC100506518, LOC100506127, HLA-A,
GRK5, CSTF2T, LOC642236, ASPRV1, PLP2, OSBPL7, HYAL3, PTCD2, SPEN-AS1, NNT, ZNF653, SETD7, PDE2A, KLHDC1, CHN1, NIPAL3, VAC14, GABPB1-AS1, IRAG1, C9orf78, MIR2110, C16orf46, AGAP2, CMAS, ZNF426,
N4BP1, LINC00926, INO80C, MRPS30, HLA-H, LRCH4, TMOD2, KIF4B, UBE2D3, VMA22, ST20, SLC2A4, MATCAP1, CBFB, MAPKAP1, AOX2P, LRCH1, FAM227B, ARID1A, FAM219B, CEACAM19, STOML1, SDCBP2, MADD, CSK,
LOC284009, TCHP, AGAP2-AS1, MRPL46, ADAM32, OXCT1, ATP2B1-AS1, CDCA7L, TOGARAM2, TRIB3, MIR3176, RCAN3, KLF7, RPSAP9, CCS, LOC100507577, SLC39A8, LOC100506459, SLC16A13, CFAP410, EMILIN1, IL11, LCMT2, FBXL8, VAMP2,
MIR4741, CCDC91, ZNF302, PIGY, ZNF655, CLK3, MYD88, SLC30A3, FSCN2, SMIM19, CYP27B1, LYPLAL1, VPS4A, DERA, BMF, ZNF592, ARHGEF1, SLC7A6OS, TUBA8, MCL1, LOC729737, PIP5KL1, CD274, TOP1P1, NAPG,
CHRNA10, XPA, CNPPD1, DUSP2, PPCDC, LINC00933, FRMD5, INCA1, AURKC, ARMCX3, FAM43A, DUSP28, LOC100130331, SPCS2P4, PRSS27, KCTD12, LINC00957, MIR4680, CCT6B, ZNF404, PGAP1, TAF1A-AS1, FRMD8, MEIS2, SPOPL,
ARMC5, CDK9, FPGS, SMPD3, SECISBP2, H3-5, UCP3, NUDT22, TEP1, SLC35D4, LOC100505932, RAB6A, NBPF11, AMZ1, TMEM220, TERF2, LOC100506235, FAM89B, CCDC88B, SPATA31H1, IFI27L2, SIAH1, DTWD1, RIOK3, AGO3,
OPN3, KAT5, LAMB2P1, EPM2AIP1, E2F4, ZNF35, TCP11L1, SLC35C1, CMTM1, GMEB1, ICAM1, UCN, DISP2, FBXL3, NR1D1, GABPB1-IT1, NKPD1, TMEM217, UCHL3, BORCS5, CFL1, KCNN4, LTK, CHAC1, OSTF1,
CITED1, AFMID, C9orf152, SH2D3C, LOC401127, DNAH11, SLC71A3P, PDP2, PSMD7, MKNK1-AS1, UBE2E3, LOC100506674, SCAMP1-AS1, ARB2A, PABIR3, TESK2, ZFAND2B, CYB561A3, MON1B, DHX38, MPHOSPH6, PPM1L, LOC100132240, CUL4B, STRAP,
RASA1, PRAG1, LOC100652897, MACROD1, CATSPERZ, B3GNT9, CYSRT1, RELT, FBXW5, SNORA23, ENG, PABIR1, PLEKHA8P1, BAG1, TEF, SLC3A2, VPS37B, ZNF70, IL11RA, SNAPC2, LOC100132287, IFT46, EIF2B1, MOB3C, PODNL1,
PDF, MAPDA, ZNF544, LOC100653061, ATP2C2, NPEPL1, TMEM38B, DST, PPP3R1, IKBKG, TOLLIP-DT, BEGAIN, HDAC5, RELA, BDH1, SLC23A3, UPF3A, ACCS, TRAF1, STXBP5-AS1, CTIF, EXTL2, FAM86HP, TOGARAM1, C4B_2,
CHD7, PYROXD1, NR2F1, FTCDNL1, PSTK, INTS5, SLC6A9, LOC100130547, ZNF280D, ANPEP, C1QTNF9B, USP35, URM1, FBXO36, CNOT9, FTX, MAN1B1-DT, TMOD3, S100A5, UBA3, AOX1, ZNF532, MIR4720, AMOT, SH3RF1,
KCNAB2, ACTR1B, DCUN1D2, USP20, LTO1, GFOD2, C15orf40, BMI1, GPRASP3, C1D, RELL2, SUMO1P3, IGSF9, VAC14-AS1, ZNF408, SLC9A8, CBY3, KLHL41, ZNF462, WASH2P, COG8, HDIP1, KLHL2, BATF3, SYCE1L,
NSUN5P1, IGFBP4, ZC3H8, CARF, CBX3P2, MRPS34, ARHGEF7, LOC100093631, KCNK7, ANKLE2, OSER1-DT, TTLL13, GSDMA, APTR, NCR3LG1, TXNRD1, COMMD3-BMI1, NPIPA2, RECQL, TRIM44, AARS1, SAP25, PPTC7, MAPK6, STK38L,
LOC646626, FAT2, NFYC-AS1, KCTD5, ALKBH3, UQCC5, INTS11, ALOXE3, BARD1, PTGR3, NRN1L, WLS, MIR4469, CORO1A, RNY5, SATB1, ZNF407-AS1, SPIN2B, WDR41, EGR2, DNAJB2, PRH1-PRR4, RHBDL3, TENT5C, PPP3CA,
UBE2F-SCLY, C21orf91-OT1, KLHL21, ATXN7L3B, TMEM80, ZNF22-AS1, DDX11-AS1, CADPS2, DHRS2, GRK2, YKT6, ZNF548, LOC100507656, ACOX3, PHAF1, USF2, MIR761, RARA, OGFOD1, CFAP20, C9orf40, FJX1, ATF4, SLC25A26, ACD,
HPX, PHC2, RANBP10, STAMBPL1, CENPBD1P, MKNK1, VILL, SNORD103B, ITPR2, FERMT1, SOX7, POLR2M, EML6, UNC5CL, ARRDC3-AS1, ZNF512, LOC400099, ZFP91, PARP6, CWF19L2, SLC7A6, WWP2, TLK1, FOXJ3, MAPRE2,
PLXNA2, TMED6, LRRK1, LINC00294, LOC644961, CDIN1, CPNE5, IPO8, SCG5, EXD3, BORCS6, SLC67A1-AS, DUSP12, NOXO1, CACNA1A, CNTRL, CD14, ACP4, APOE, WDR44, NT5C3A, RAB33B, FKBP1A-SDCBP2, SH2D2A, SMARCA2,
SERPINI1, ZFP91-CNTF, COL16A1, SSPN, STIMATE, LRRIQ3, SLC25A51, ZNF283, SEC14L1P1, RALA, SMG1P5, SP3, LOC100506083, HTRA2, MFAP4, CIAO3, ARL6IP5, BTBD1, ELL2, MRPS11, PCOTH, DDX19A, FER1L4, SIRT4, TZMP1,
EXO5, H2AZ1, APOLD1, LRRC57, TMTC2, TCEA3, TRIM14, EPM2A, LINC00115, ATP2B1, EGLN3, SPHK1, CRYBG1, PSPH, NPIPA1, ZNRD2-DT, KLHL25, NPIPA3, CUL4A, PDCD4, FRMD6-AS1, ARPP19, PPP5D1P, SMG7-AS1, PRDM12,
GORASP2, SLC7A5, KMO, EIF4EBP1, LFNG, MNT, BCL6, PYGM, CCDC102B, NT5DC2, ANKMY2, CRABP2, CATSPERH, MIR423, RPLP0P2, PSMB10, RWDD2B, PLAG1, SMPDL3A, DCST2, POLR2J4, JUNB, MUS81, ENOPH1, CAMKK1,
KARS1, ZSCAN12, DNAH2, RAD17, UBQLN1, SF1, WDR73, ARL9, ATAD3C, ZDHHC3, ZBTB18, LIPH, CEMIP, LRRC42, SLC20A1, MYB, CREB1, ZNF516, LOC100287808, TRADD, HOOK2, PAPSS1, LINC00482, TERF2IP, RWDD4,
SERINC4, SLX1A, ATG13, TMEM39B, VPS26C, POLG, ARPC2, TRIB2, ENO3, MYCBP2, TECPR1, PDE8A, TACR2, RAD9B, ARIH2OS, HAUS2, TMEM101, UFM1, PRRT2, CARD9, FGFBP3, DBNDD2, TFEB, PGM2L1, PCBP1-AS1,
TMEM106A, FNDC8, MCTS2, GRHL3, UBL4A, PBRM1, ATP6V0D1, RALY, SLC15A2, RUNX1, TP53TG5, SH3BGRL2, MOSPD1, DNAJA4, MACROH2A2, SCLY, GALNT3, SATB2, MINDY1, TRIM62, LOC100132352, ZNF23, KBTBD7, POTEF, MLLT11,
LINC02878, NDE1, GCOM1, CHMP4B, BAP1, ETV2, TMEM222, VPS4B, ING1, HSD17B6, GSDMB, CHIC2, LOC256880, LOC644936, FGFR1OP2, GOT2, MBD1, EXOC3L1, RAB8B, RNF111, CTDP1, LINC01126, EOGT, CA13, APH1B,
PRKAB2, CHTF8, PDCL, PCID2, MTHFD2, NELFB, ATG4B, GUSBP15, LYSMD4, GPR179, C11orf68, TKFC, TFR2, CNN1, DLK2, LOC374443, SMIM22, HLCS, TUT1, PC, HK2, ARF4, CEP152, MIR4292, ABLIM2,
ZNF550, RAP1GDS1, UTP4, QSOX2, GRIK1, ZNF598, IDNK, H2AC6, GFOD1, AQP3, TMA16, PPM1K, PCIF1, TAOK3, TAS1R3, ICA1, EDC4, RASAL2-AS1, LINC00910, MX2, ZNF664-FAM101A, TAF1C, GNB1L, ADAT1, FNBP1,
KIAA1614, SCAND2P, PTENP1, XKR9, PLIN2, NR4A3, PANX1, SMC5, LOC728323, GRK4, RTTN, NAV3, YBX1, PRMT7, CIAPIN1, TPRG1L, ASXL1, LEO1, CDC42SE1, UBE2D4, LEKR1, BBLN, MCC, BHLHE41, SLC35H1,
LOC285074, STK16, RIPOR1, SLC12A8, CCNH, DDN, CMC2, ANAPC2, TFDP1, JMJD7, LPAR5, DEPP1, FAM151A, ERMAP, TSSC4, FAM86FP, SPIN2A, SLC12A6, SLC13A3, CIMIP2B, NIP7, GABARAPL2, ST3GAL5, IMPACT, MYLK2,
MYH11, NUMA1, CCDC93, MAEA, EP400P1, GTF3C5, WDR74, NFIX, SRSF10, RGS2, BTG1, RAB14, SOAT2, ARL6IP6, WASH7P, HEATR3, CRADD, NFATC3, MZT1, COL7A1, RBM4, PRPF19, TMEM182, FBRSL1, SART1,
FAM86C1P, RAB1B, RBP5, ANKMY1, WBP11, CENPK, MEX3B, TBX10, CXCR5, MOB2, C16orf95, NPR2, PDXDC2P, CDIP1, ANKRD10, GTPBP2, KHDC1
